Organism: Homo sapiens
Source: Harmonizome dataset CTD Gene-Disease Associations
Set type: disease
Association: gene-disease associations by manual literature curation
Measurement: association by literature curation

Genes (180):
TNF, ABCB1, IL1B, CASP3, VEGFA, CYP3A4, BAX, IL6, BCL2, POMC, NR1I2, TAGLN, CAT, HSD11B2, ABCC3, CXCL8, KRT8, JUN, ME1, PTGS2, TP53, IL2, CKB, IFNG, CDKN1A,
CCL2, IL4, TGFB1, S100A9, G6PD, GLUL, CA2, NPY, RXRG, UCP1, PLG, MMP13, CYP26C1, ABCB11, AR, NCOA1, MMP2, IGFBP3, SLC22A2, RXRA, CDKN1C, SPP1, BGLAP, CDKN1B, NR3C1,
PLAT, PLTP, MYC, COL1A1, ABCC2, S100A8, THBS1, RHOA, GSTM1, APP, DNASE1, FASN, TNFSF10, STAT3, FAS, PIR, CYP3A5, FOS, MMP9, VDR, ALB, GRB7, PTGDS, CASP8, MPO,
IGF1, ANXA4, ABCC6, PCK1, PPARG, IL12B, FN1, HMGCS1, RELA, NR1D1, SOCS2, EGFR, MMP3, LAMA2, KCTD12, NR3C2, ETFDH, CYP26A1, CXCL1, TGFB3, CYP27A1, CYP1B1, VGF, CYP24A1, TIMP1,
PARP1, CASP7, NOX4, HPGD, NOS2, ESR1, IL10RA, SRGN, RHOB, FMO1, GSTP1, GPAT3, IL5, PGD, GDF15, ADA2, BMP4, APOE, FDFT1, GJA1, CYP1A1, HBEGF, NR2F1, CEBPD, ALDH1A1,
DEPP1, FBLN1, TGFBR2, DUSP1, PLA2G4A, ELMOD3, CRABP2, RARG, RARA, KRT17, GTPBP1, TGM2, PTGS1, ARHGAP45, CCL3, COL6A3, LYN, PRL, SC5D, SPRR1B, PPARA, AGT, SLCO4C1, NR1I3, CYP3A7,
NDRG2, NES, SLC27A2, CRYAB, PER1, UGT1A1, GSR, CREB1, GSTM3, CCND1, EPX, HMOX1, NKX2-1, MEIS1, RAD17, SDC4, UGT1A6, SOD2, MAP2, PFKFB3, RGS8, KCNAB1, ADAMTS1, CAPN2, CTNNB1,
HSD17B2, SLC22A7, SERPINC1, CXCL2, MAPK4

Gene list: Pseudotumor Cerebri
OMIM mapping confirmed by DO. [SN]. (Human Disease Ontology, DOID_11459)
Link: http://ctdbase.org/detail.go?type=disease&acc=MESH:D011559
